Organism: Macaca mulatta
Source: Gene Ontology annotations
Aspect: biological process
Evidence codes: IBA biological aspect of ancestor; IEA electronic annotation

Genes annotated directly (1):
- PPEF2 (protein phosphatase with EF-hand domain 2): involved in, IBA; IEA

Genes annotated directly: involved in, IBA (11):
DUSP13B DUSP16 DUSP2 DUSP26 DUSP29 DUSP4 DUSP5 DUSP8 PEBP1 PP2D1 STYXL2

Genes annotated directly: involved in, IEA (23):
- DUSP6 (dual specificity phosphatase 6)
- PIK3R2 (phosphoinositide-3-kinase regulatory subunit 2)
- PRKCD (protein kinase C delta)
- APOE (apolipoprotein E)
- GBA1 (glucosylceramidase beta 1)
- PSMD10 (proteasome 26S subunit, non-ATPase 10)
- DAG1 (dystroglycan 1)
- LAX1 (lymphocyte transmembrane adaptor 1)
- CAV3 (caveolin 3)
- IRAK3 (interleukin 1 receptor associated kinase 3)
- CDK12 (cyclin dependent kinase 12)
- DUSP7 (dual specificity phosphatase 7)
- SPRY3 (sprouty RTK signaling antagonist 3)
- DUSP1 (dual specificity phosphatase 1)
- SH3GL2 (SH3 domain containing GRB2 like 2, endophilin A1)
- SPRED1 (sprouty related EVH1 domain containing 1)
- DAB2IP (DAB2 interacting protein)
- IGF1R (insulin like growth factor 1 receptor)
- TRIB1 (tribbles pseudokinase 1)
- CBLC (Cbl proto-oncogene C)
- TRIB3 (tribbles pseudokinase 3)
- SH2B3 (SH2B adaptor protein 3)
- SMPD1 (sphingomyelin phosphodiesterase 1)

Further genes annotated to more specific terms (59):
A0A5F8AGB5 ADIPOQ AIDA ATF3 CYLD DACT1 DLG1 DSG3 DUSP10 DUSP9 EMILIN1 EPHA4 EPHB2 EZR F2RL1 FBLN1 FKTN FLCN FOXM1 FOXO1 GPER1 GPS2 GSTP1 HDAC3 IGBP1
ITCH KLHL31 LMO3 MECOM MEN1 MYC NCOR1 NHERF1 NLRP6 PHB1 PIN1 PPIA PRMT1 PSCA PTPN1 PTPN2 PTPN22 PTPRC PTPRR QARS1 RANBP9 RGS2 SEMA6A SPRED2 SPRED3
SPRY1 SPRY2 SPRY4 SYNJ2BP TAOK3 TLR4 TNIP1 TREM2 ZMYND11

GO term: negative regulation of MAPK cascade
Any process that stops, prevents, or reduces the frequency, rate or extent of signal transduction mediated by the MAPKKK cascade.
Identifier: GO:0043409
Synonyms: down regulation of MAPK cascade; down regulation of MAPKKK cascade; down-regulation of MAPK cascade; down-regulation of MAPKKK cascade; downregulation of MAPK cascade; downregulation of MAPKKK cascade
Parent terms: is a regulation of MAPK cascade; is a negative regulation of intracellular signal transduction
Regulates: negatively regulates MAPK cascade
Child terms with annotated genes: negative regulation of stress-activated MAPK cascade (6); negative regulation of MAP kinase activity (2); negative regulation of JNK cascade (20); negative regulation of ERK1 and ERK2 cascade (42); negative regulation of p38MAPK cascade (8)
